Organism: Mus musculus
Source: Gene Ontology annotations
Aspect: molecular function
Evidence codes: IBA biological aspect of ancestor; IDA direct assay; IEA electronic annotation; ISO sequence orthology

Genes annotated directly (1):
- Smpd1: enables, IDA PMID:16025116; IDA PMID:23046545; IDA (part of plasma membrane repair; part of ceramide biosynthetic process; occurs in intestinal epithelial cell; occurs in extracellular region; has output N-acylsphingosine) PMID:35705808; IDA (part of plasma membrane repair; part of ceramide biosynthetic process; occurs in hepatocyte; occurs in extracellular region; has output N-acylsphingosine) PMID:35705808; 4 more

GO term: acid sphingomyelin phosphodiesterase activity
Catalysis of the reaction: H2O + sphingomyelin = ceramide + choline phosphate + H+ in an acidic environment.
Identifier: GO:0061750
Synonyms: acid sphingomyelinase
Parent terms: is a sphingomyelin phosphodiesterase activity
